Organism: Homo sapiens
Source: miEAA, GO Annotations indirect mature

microRNAs (32):
hsa-miR-1249-3p, hsa-miR-129-5p, hsa-miR-148a-3p, hsa-miR-21-5p, hsa-miR-222-3p, hsa-miR-29a-3p, hsa-miR-302b-5p, hsa-miR-302d-5p, hsa-miR-3127-3p, hsa-miR-3144-3p, hsa-miR-3155a, hsa-miR-3155b, hsa-miR-3663-5p, hsa-miR-3672, hsa-miR-3679-3p, hsa-miR-377-5p, hsa-miR-4294, hsa-miR-4446-5p, hsa-miR-454-5p, hsa-miR-4764-3p, hsa-miR-484, hsa-miR-5587-5p, hsa-miR-6131, hsa-miR-6726-3p, hsa-miR-6756-3p,
hsa-miR-6782-3p, hsa-miR-6801-5p, hsa-miR-6826-3p, hsa-miR-6864-3p, hsa-miR-770-5p, hsa-miR-8055, hsa-miR-875-5p

microRNA set: PAN complex (GO:0031251)
